Organism: Homo sapiens
Source: miEAA, GO Annotations indirect mature

microRNAs (296):
hsa-miR-607, hsa-miR-4424, hsa-miR-5584-5p, hsa-miR-7974, hsa-miR-3672, hsa-miR-4537, hsa-miR-3689d, hsa-miR-588, hsa-let-7a-5p, hsa-miR-1238-3p, hsa-miR-520b-3p, hsa-miR-3174, hsa-miR-616-5p, hsa-miR-6499-3p, hsa-miR-517b-3p, hsa-miR-7160-5p, hsa-miR-548t-5p, hsa-miR-26a-5p, hsa-miR-377-5p, hsa-miR-6742-3p, hsa-miR-6511a-5p, hsa-miR-6808-5p, hsa-miR-6768-5p, hsa-miR-4769-3p, hsa-miR-222-3p,
hsa-miR-3926, hsa-miR-4753-3p, hsa-miR-1976, hsa-miR-142-3p, hsa-miR-373-3p, hsa-miR-6845-5p, hsa-miR-204-5p, hsa-miR-548c-3p, hsa-miR-6818-3p, hsa-miR-520d-3p, hsa-miR-382-5p, hsa-miR-302c-3p, hsa-let-7e-5p, hsa-miR-2116-3p, hsa-miR-7-5p, hsa-miR-25-5p, hsa-let-7f-2-3p, hsa-miR-3170, hsa-miR-4327, hsa-miR-128-2-5p, hsa-miR-4711-5p, hsa-miR-185-3p, hsa-miR-3148, hsa-miR-4649-3p, hsa-miR-3663-5p,
hsa-miR-16-5p, hsa-miR-6855-5p, hsa-miR-4668-3p, hsa-miR-670-3p, hsa-miR-6131, hsa-miR-6821-3p, hsa-miR-4695-3p, hsa-miR-520c-3p, hsa-miR-4260, hsa-miR-141-3p, hsa-miR-6509-3p, hsa-miR-7106-5p, hsa-miR-3913-5p, hsa-miR-497-5p, hsa-miR-4676-5p, hsa-miR-98-5p, hsa-miR-4514, hsa-miR-5002-5p, hsa-miR-378g, hsa-miR-6086, hsa-miR-378a-5p, hsa-miR-5589-5p, hsa-miR-302a-3p, hsa-miR-200c-3p, hsa-miR-6799-5p,
hsa-miR-31-5p, hsa-miR-4728-5p, hsa-miR-7162-3p, hsa-miR-186-5p, hsa-miR-4731-5p, hsa-miR-6838-5p, hsa-miR-769-5p, hsa-miR-7853-5p, hsa-miR-34a-5p, hsa-miR-339-5p, hsa-miR-541-5p, hsa-miR-5694, hsa-miR-2861, hsa-miR-4536-3p, hsa-miR-186-3p, hsa-miR-200b-3p, hsa-miR-4435, hsa-miR-517c-3p, hsa-miR-665, hsa-miR-362-3p, hsa-miR-6807-5p, hsa-miR-4458, hsa-miR-4701-3p, hsa-miR-4789-5p, hsa-miR-6849-3p,
hsa-miR-373-5p, hsa-miR-1288-5p, hsa-miR-4517, hsa-miR-6732-3p, hsa-miR-520g-3p, hsa-miR-3675-5p, hsa-miR-155-3p, hsa-miR-302e, hsa-miR-627-5p, hsa-miR-6516-5p, hsa-miR-6843-3p, hsa-miR-3139, hsa-miR-517a-3p, hsa-miR-4283, hsa-miR-4701-5p, hsa-miR-508-5p, hsa-miR-128-1-5p, hsa-miR-4425, hsa-miR-3714, hsa-miR-15a-3p, hsa-miR-298, hsa-miR-1227-5p, hsa-miR-548s, hsa-miR-520a-5p, hsa-miR-5011-5p,
hsa-miR-4755-3p, hsa-let-7g-5p, hsa-miR-6891-3p, hsa-miR-6512-3p, hsa-miR-105-5p, hsa-miR-708-5p, hsa-miR-575, hsa-miR-1247-3p, hsa-miR-21-5p, hsa-miR-93-3p, hsa-miR-6078, hsa-miR-6077, hsa-miR-3190-3p, hsa-miR-3147, hsa-miR-6790-3p, hsa-miR-640, hsa-miR-377-3p, hsa-miR-6720-5p, hsa-miR-1226-3p, hsa-miR-153-5p, hsa-let-7c-5p, hsa-miR-4433a-3p, hsa-miR-33a-3p, hsa-miR-4713-5p, hsa-miR-625-3p,
hsa-miR-548l, hsa-miR-1185-2-3p, hsa-miR-4487, hsa-let-7i-5p, hsa-miR-4692, hsa-miR-192-5p, hsa-miR-6895-3p, hsa-miR-921, hsa-miR-6858-3p, hsa-miR-4684-5p, hsa-miR-619-5p, hsa-miR-6848-3p, hsa-miR-642a-3p, hsa-miR-939-3p, hsa-miR-548e-5p, hsa-miR-103a-3p, hsa-miR-1185-1-3p, hsa-miR-10a-5p, hsa-miR-7703, hsa-miR-7112-3p, hsa-miR-30c-2-3p, hsa-miR-940, hsa-miR-3187-3p, hsa-miR-520a-3p, hsa-miR-429,
hsa-miR-424-5p, hsa-let-7f-5p, hsa-miR-6762-5p, hsa-let-7d-5p, hsa-miR-5089-5p, hsa-miR-6838-3p, hsa-miR-130b-5p, hsa-miR-4442, hsa-miR-329-3p, hsa-miR-124-3p, hsa-miR-6851-5p, hsa-miR-877-3p, hsa-miR-3622a-3p, hsa-miR-218-5p, hsa-miR-149-5p, hsa-miR-202-3p, hsa-miR-6890-5p, hsa-miR-6079, hsa-miR-6072, hsa-miR-7151-3p, hsa-miR-532-3p, hsa-miR-8485, hsa-miR-4500, hsa-miR-548az-5p, hsa-miR-6506-5p,
hsa-miR-30c-1-3p, hsa-miR-371a-5p, hsa-miR-330-3p, hsa-miR-1262, hsa-miR-193b-5p, hsa-miR-924, hsa-miR-5580-3p, hsa-miR-3190-5p, hsa-miR-6883-5p, hsa-miR-100-5p, hsa-miR-15a-5p, hsa-miR-4768-3p, hsa-miR-8066, hsa-miR-615-3p, hsa-miR-26b-5p, hsa-miR-409-3p, hsa-miR-661, hsa-miR-5699-3p, hsa-miR-6073, hsa-miR-4789-3p, hsa-miR-6736-5p, hsa-miR-302d-3p, hsa-miR-372-5p, hsa-miR-10b-5p, hsa-miR-215-5p,
hsa-miR-6134, hsa-miR-6776-5p, hsa-miR-3622b-3p, hsa-miR-1229-3p, hsa-miR-372-3p, hsa-miR-887-5p, hsa-miR-4793-3p, hsa-miR-4668-5p, hsa-miR-4528, hsa-miR-5683, hsa-miR-545-3p, hsa-miR-3671, hsa-miR-4438, hsa-miR-525-5p, hsa-miR-512-3p, hsa-miR-149-3p, hsa-miR-4436b-5p, hsa-miR-4781-3p, hsa-miR-7847-3p, hsa-miR-520e-3p, hsa-miR-6785-5p, hsa-miR-15b-5p, hsa-miR-6765-3p, hsa-miR-455-3p, hsa-miR-4716-5p,
hsa-miR-520h, hsa-miR-197-3p, hsa-let-7b-5p, hsa-miR-3941, hsa-miR-4421, hsa-miR-3978, hsa-miR-92a-3p, hsa-miR-200a-3p, hsa-miR-28-5p, hsa-miR-6893-5p, hsa-miR-603, hsa-miR-371b-5p, hsa-miR-935, hsa-miR-1180-3p, hsa-miR-593-3p, hsa-miR-6817-5p, hsa-miR-450a-1-3p, hsa-miR-4437, hsa-miR-4540, hsa-miR-6864-3p, hsa-miR-1277-5p, hsa-miR-3122, hsa-miR-4786-5p, hsa-miR-1250-3p, hsa-miR-1910-3p,
hsa-miR-150-5p, hsa-miR-548n, hsa-miR-4489, hsa-miR-544b, hsa-miR-375-3p, hsa-miR-190a-3p, hsa-miR-6513-5p, hsa-miR-1264, hsa-miR-642b-3p, hsa-miR-4722-5p, hsa-miR-4799-5p, hsa-miR-766-3p, hsa-miR-558, hsa-miR-302b-3p, hsa-miR-1283, hsa-miR-542-3p, hsa-miR-3160-3p, hsa-miR-3151-3p, hsa-miR-4674, hsa-miR-6788-5p, hsa-miR-195-5p

microRNA set: monoubiquitinated protein deubiquitination (GO:0035520)
